Organism: Homo sapiens
Source: TFLink, small- and large-scale evidence

Targets (213):
FUS, AEN, ERCC1, ORMDL1, AMN1, CCDC43, DESI2, RPS29, BORA, ATP8A1, FASTK, CHRM3, PSMD1, POLDIP3, C16orf46, TSNAX-DISC1, LDAF1, POLRMT, ZNF354A, UTP11, THAP5, TNS4, ZNF585B, ZNF335, EMC1,
PRR19, ZNF33A, HSPA9, GSTA4, SREBF2, CEP70, CERK, NEGR1, DRC9, ELL, SAMD4B, HNRNPM, AHR, FBXL19, STAM, DBNDD2, PHC3, DPH6, PRRC2C, BCL3, RBBP5, CISD1, NAXE, PSMD12, BTAF1,
DMAC2L, TSNAX, CTBP2, CCDC80, SPTBN4, AGBL5, SLC25A12, NUCB2, PDZD7, ACBD3, MED16, ZNF441, ERICH3, CANX, CSTF2, TSEN15, CFAP298-TCP10L, ADGB, KRTAP5-6, BRI3, UNC13D, ACTR10, EHD1, NFU1, PNPLA6,
MAP2K6, RXFP1, BLOC1S6, ATAD2, FLT3LG, SBK1, CCDC107, MLIP, KIAA0825, GTF2F1, CACFD1, NUP85, TNNC2, PASK, GALK2, SEC24A, CFAP298, METTL25, CACTIN, BLOC1S2, CBLN3, LMOD1, MORN2, KIF16B, BLVRB,
PARN, ADCY7, RPL12, CRLS1, RPS27, TMEM231, ZBTB48, TECPR1, ANAPC16, URB2, HECTD1, PNPLA8, FUZ, WDR97, CTSB, C5orf24, ZUP1, ACP6, GPAM, TDRD6, IL1RAP, URB1, CLEC20A, MEAF6, ZNF337,
MFN1, VTI1B, UBR2, HADHA, CKAP5, SEC22B, ZNF587B, WDR74, TEX30, ZNF552, MZT1, AFF4, DZANK1, RAP2B, GABPB2, CD70, DPYSL3, SLC25A27, TMEM259, PALMD, DNAJA1, NANP, TTI2, CDC42SE1, GRIN1,
CYP39A1, CD163, PARP2, CLASP1, PIGP, GARNL3, ZNF821, NWD1, ANKRD13C-DT, NOL9, SHCBP1L, EYA3, SH3TC1, ATP6V1C1, BCL2L13, CCDC82, XTBD1, ZBTB32, SAV1, UBXN2A, CAAP1, TAS1R1, TLE4, MAF1, STX8,
POLM, ZSCAN29, MT-CO2, WDTC1, NLRP3, CDC23, PFDN1, TGFB3, TACC2, PPP2R3C, TSN, GPRIN2, VPS39, APBA3, SUDS3, SLCO3A1, CCL14, MTRNR2L1, SMG9, SCUBE2, CD6, STMN1, GOSR2, NMD3, KHNYN,
CCDC66, ZNF75A, MAP2K7, PACS2, PRAG1, GNMT, NVL, EP300, RXFP4, SMARCC1, FSD1L, ZCWPW2, TUBD1

Transcription factor: SNAPC4 (small nuclear RNA activating complex polypeptide 4)
